Organism: Homo sapiens
Source: miEAA, NPInter mature

microRNAs (27):
hsa-miR-1228-3p, hsa-miR-1246, hsa-miR-145-3p, hsa-miR-181a-3p, hsa-miR-181b-5p, hsa-miR-181c-3p, hsa-miR-181d-5p, hsa-miR-1915-3p, hsa-miR-3074-3p, hsa-miR-30b-3p, hsa-miR-3148, hsa-miR-3163, hsa-miR-3190-5p, hsa-miR-32-3p, hsa-miR-3200-3p, hsa-miR-329-3p, hsa-miR-335-3p, hsa-miR-362-3p, hsa-miR-376a-5p, hsa-miR-4262, hsa-miR-483-3p, hsa-miR-513a-3p, hsa-miR-539-5p, hsa-miR-579-3p, hsa-miR-586,
hsa-miR-664a-3p, hsa-miR-944

microRNA set: ZNF655
